# THAP6 (THAP domain containing 6)

Organism: Homo sapiens
Source: ChEA3 tissue library, fibroblast
Content: genes co-expressed with the factor in samples of this tissue

Co-expressed genes (300):
RP11-307A17.2, SPATA6L, IKZF3, HTN1, MYLK3, SEC22B, PDE6A, TCF23, EPB41L4A, ADAM32, SAR1A, ALG11, CEACAM22P, PRRG4, CTC-281F24.3, SLC30A2, PCDHA4, SKP1, SAR1B, LY9, C4BPB, EPPIN, ZNF557, RP11-583F2.1, EYS,
TRAPPC3L, ZNF442, TOR1AIP2, CFAP69, ARHGAP15, TPH2, CAPZA1, UNC13C, DNAAF1, OPHN1, RP11-153M7.3, RP11-536C10.3, C2orf81, SLFN12L, FAM227A, IYD, AP002962.1, ATP1A4, CYP46A1, RP5-1000K24.2, EIF4E, PPP1CB, NLRP12, AGXT, PTPN7,
LDHAL6CP, CLEC7A, MIER1, TRAPPC2, PCDHGA8, GYG2P1, TMEM105, CYP1A2, SERPINA10, CSNK1A1, ATP10B, TIMM17A, FRG1HP, FAM47E, TM2D1, LSM12, TNFRSF9, CFAP97D1, CFAP221, CYP20A1, POU2AF1, ACSM2A, MDS2, AC156455.2, SUGT1,
FCAR, NXNL2, CHP1, TMEM33, RP11-113D6.10, C6orf62, LILRA6, ZNG1F, MAPK1IP1L, CFL2, NDUFV2P1, KIR3DX1, ZC3H11D, ZNF793, C9orf85, ZNF665, HSCB, CCL22, NUP42, CFAP107, RP11-169L17.3, DRC8, PPIL3, ZNG1A, RP1L1,
PSPN, CYP4F8, AKR1B15, SDHD, CLLU1, TRA2A, FAM221A, TSLIG3C, HAMP, PRR19, NCMAP, CCDC122, CAPZA2, SLC51A, TECRL, MYO1F, ZNF169, TRIM73, TSLIG1, TBL1XR1, ADH4, TMEM263, ESR2, SIDT1, CRYBB2P1,
OR4A14P, RSPH10B2, NOS2P3, LILRB1, WHAMMP3, RP11-484L7.2, SSR1, SENP7, ZNF674, DCUN1D1, KCNJ14, PRDX3, GLIPR1L2, UBE2B, ZNF529, NEMF, YWHAQP5, MZB1, YAF2, OSTC, RWDD2B, MPV17L, PDXDC2P, SULT2A1, PTS,
RSPH10B, IFT25, TSPYL1, MRPS18C, WNT9B, PINLYP, GGT6, ANKRD36BP2, TCAF2, ODF2L, CTCFL, PIGP, TERB1, POTEC, PKD1L2, ABRAXAS1, RBMS3, LCLAT1, SRSF6, TRIM58, ING3, ZNF556, RP11-809N15.3, MDM4, FBXO15,
ZNF766, RASSF6, KLRD1, FAM9B, SPCS1, MTHFD2L, DOCK5, RO60, GNRHR2, STRC, LINC02898, LRRC57, DNAJC3, MEFV, SIGLEC8, NDUFA5, PPP3CA, ABHD1, BICC1, PSMA3, ARID5B, DCDC1, RNF125, PDCD6IPP2, ABO,
PGM5P2, CCDC30, ATG12, CD84, PHACTR2, GP2, PSMD12, CNOT2, CATSPERG, PAFAH1B2, ZNG1B, MTPAP, TLCD3B, PSMA2, TBC1D32, SRPRB, SFTPB, ASPA, SPN, PIGR, SLC27A5, RP11-362F19.2, TCEAL1, BNIP3P28, ZNF383,
TASL, REXO1L1P, METTL2B, TBC1D27P, GVQW1, PSTK, MORF4L1, RP11-572P18.1, MRPL42, ZKSCAN3, CTB-134H23.3, XKR9, NAA20, MRPS17P1, CHP2, ZNF568, KIF6, FCRL5, CACUL1, MCF2L2, SEC14L6, STRN3, CA5A, ZNF280D, RPS6KA5,
GADL1, ACOT11, DMAC2L, C1orf56, CCDC144BP, TMEM67, FFAR4, TMBIM4, ANXA13, DCAF13, ZSCAN30, DLD, KCNE1, RP11-226E21.4, DRC9, CRBN, NYAP2, HERC2P5, JKAMP, TFPI, BET1, SLC26A8, SEC14L4, ASB4, ENPP6,
FAM151B, MRLN, DGKB, TVP23C, DUSP11, MYCBPAP, NOS1, RPL5P8, LRRC37A5P, INTU, ATRX, PLIN5, SOX7, CENPC, EFHC1, CA6, TMEM192, HERC2P8, MAB21L3, RDH16, LYRM7, N4BP2L2, VWA5B1, TAF9, SGSM1
